# GOBP_SINOATRIAL_NODE_CELL_DIFFERENTIATION

Organism: Homo sapiens
Source: MSigDB 2026.2.Hs, GO biological process

sinoatrial node cell differentiation

Members (5):
- MESP1 (mesoderm posterior bHLH transcription factor 1)
- TBX18 (T-box transcription factor 18)
- SHOX2 (SHOX homeobox 2)
- TBX3 (T-box transcription factor 3)
- ISL1 (ISL LIM homeobox 1)

Exact source: GO:0060921
